Organism: Rattus norvegicus
Source: Gene Ontology annotations
Aspect: cellular component
Evidence codes: ISO sequence orthology

Genes annotated directly (2):
- Adam8 (ADAM metallopeptidase domain 8): part of, ISO
- Itgb1 (integrin subunit beta 1): part of, ISO

GO term: alpha9-beta1 integrin-ADAM8 complex
A protein complex that consists of an alpha9-beta1 integrin complex bound to the transmembrane metallopeptidase ADAM8.
Identifier: GO:0071133
Parent terms: is a plasma membrane protein complex
